Organism: Mus musculus
Source: Gene Ontology annotations
Aspect: cellular component
Evidence codes: IBA biological aspect of ancestor; IDA direct assay; IEA electronic annotation; ISO sequence orthology; NAS non-traceable author statement; TAS traceable author statement

Genes annotated directly (2):
- Nfkb1 (nuclear factor of kappa light polypeptide gene enhancer in B cells 1, p105): part of, IDA PMID:2001591; IBA
- Rela (Rela proto-oncogene, NFKB subunit): part of, IDA PMID:2001591; NAS PMID:26764146; TAS PMID:29435413; IBA; 2 more

GO term: NF-kappaB p50/p65 complex
A heterodimer of NF-kappa B p50 and p65 subunits.
Identifier: GO:0035525
Synonyms: NF-kappa B1/p65 complex; NF-kappa B1/RelA complex; NF-kappa p50/RelA complex
Parent terms: is a NF-kappaB complex
